# tendon development

Organism: Canis lupus familiaris
Source: Gene Ontology annotations
Aspect: biological process
Evidence codes: IBA biological aspect of ancestor

The process whose specific outcome is the progression of a tendon over time, from its formation to the mature structure. A tendon is a fibrous, strong, connective tissue that connects muscle to bone or integument and is capable of withstanding tension. Tendons and muscles work together to exert a pulling force.

Genes annotated directly (1):
- COMP (cartilage oligomeric matrix protein): involved in, IBA

Further genes annotated to more specific terms (1):
BMP4

Identifier: GO:0035989
Parent terms: is a connective tissue development
Child terms with annotated genes: tendon formation (1)
